PD230804
Homo sapiens, Probes & Drugs

Targets (4):
- GAA (alpha glucosidase): biochemical pActivity 5.1
- LMNA (lamin A/C): biochemical pActivity 4.9
- AMPC: biochemical pActivity 4.0
- MAPT (microtubule associated protein tau): biochemical pActivity 4.6
